Transcription factor: CREB3L2 (cAMP responsive element binding protein 3 like 2)
Species: Homo sapiens
Database: TransmiR v3, ChIP-seq

Level 1: binding at a predicted promoter (1):
- hsa-mir-12136

Level 2: binding at a promoter supported by high-throughput data (1):
hsa-mir-4485
